Structure: P10.aaa
Species: Caenorhabditis elegans
Database: WormBase anatomy annotations
Description: post-embryonic cell of pedigree P10.aaa
Identifier: WBbt:0007212
Parent terms: is a post-embryonic cell

Genes expressed here (2):
- mab-5 (Homeobox protein mab-5): WBPaper00001798
- pag-3 (Zinc finger protein GFI1 homolog pag-3): WBPaper00002800; WBPaper00005229
